Organism: Homo sapiens
Source: LncTarD

Targets, other relation (1):
- FGFR1 (fibroblast growth factor receptor 1): Urinary bladder cancer, interact with protein, cell proliferation(-);glucose metabolic process(-); PMID 28759252

Regulator (lncRNA or gene): CASC8 (cancer susceptibility 8)
